microRNA set: Stk3
Species: Mus musculus
Database: miEAA, miRTarBase mature

microRNAs (4):
- mmu-miR-141-3p
- mmu-miR-1948-3p
- mmu-miR-297a-5p
- mmu-miR-590-3p
